Inh L5-6 PVALB FAM150B, allen brain
Homo sapiens, Human Reference Atlas ASCT+B tables

Located in: Primary motor cortex
Organ: allen brain
References: Bakken, Trygve E et al. 2021. “Comparative Cellular Analysis of Motor Cortex in Human, Marmoset and Mouse.” Nature 598 (7879): 111–19. https://doi.org/10.1038/s41586-021-03465-8.; https://doi.org/10.1038/s41586-021-03465-8

Gene markers (3):
- TNC (tenascin C)
- ALKAL2 (ALK and LTK ligand 2)
- MYBPC1 (myosin binding protein C1)
